Organism: Homo sapiens
Source: DisGeNET, all sources
Class: Finding

Score 0.1 to 0.3 (6):
CACNA1A, KRAS, PIK3CA, PTEN, HUWE1, FAM111A

Disease: Learning difficulties
UMLS: C0424939
